Organism: Homo sapiens
Source: miEAA, GO Annotations indirect mature

microRNAs (45):
- hsa-let-7a-5p
- hsa-let-7b-5p
- hsa-let-7c-5p
- hsa-let-7d-5p
- hsa-let-7e-5p
- hsa-let-7f-5p
- hsa-let-7g-5p
- hsa-let-7i-5p
- hsa-miR-124-3p
- hsa-miR-1250-3p
- hsa-miR-1252-3p
- hsa-miR-125b-5p
- hsa-miR-1277-5p
- hsa-miR-1303
- hsa-miR-146a-5p
- hsa-miR-146b-5p
- hsa-miR-148a-3p
- hsa-miR-153-5p
- hsa-miR-155-5p
- hsa-miR-16-5p
- hsa-miR-190a-3p
- hsa-miR-202-3p
- hsa-miR-205-3p
- hsa-miR-218-5p
- hsa-miR-24-3p
- hsa-miR-31-5p
- hsa-miR-3123
- hsa-miR-378a-5p
- hsa-miR-3925-5p
- hsa-miR-4458
- hsa-miR-4500
- hsa-miR-4719
- hsa-miR-5011-5p
- hsa-miR-5683
- hsa-miR-5696
- hsa-miR-579-3p
- hsa-miR-6083
- hsa-miR-615-3p
- hsa-miR-6504-3p
- hsa-miR-656-3p
- hsa-miR-664b-3p
- hsa-miR-7153-5p
- hsa-miR-92a-3p
- hsa-miR-92b-3p
- hsa-miR-98-5p

microRNA set: cell cycle G2/M phase transition (GO:0044839)
